# long-term synaptic potentiation

Organism: Drosophila melanogaster
Source: Gene Ontology annotations
Aspect: biological process
Evidence codes: IMP mutant phenotype

A process that modulates synaptic plasticity such that synapses are changed resulting in the increase in the rate, or frequency of synaptic transmission at the synapse.

Genes annotated directly (1):
- chico (chico): involved in, IMP PMID:27048332

Identifier: GO:0060291
Parent terms: is a regulation of synaptic plasticity; is a positive regulation of synaptic transmission
